Phenotype: Gastrointestinal hemorrhage
Species: Homo sapiens
Database: Human Phenotype Ontology gene annotations
Description: Hemorrhage affecting the gastrointestinal tract.
Identifier: HP:0002239
Synonyms: Gastrointestinal bleeding; Gastrointestinal haemorrhage; GI haemorrhage; GI hemorrhage
Parent terms: is a Internal hemorrhage; is a Functional abnormality of the gastrointestinal tract
Child terms with annotated genes: Hematemesis (19); Melena (23); Hematochezia (21); Intestinal bleeding (6)

Genes with this phenotype in their diseases (144):
- ITGB3 (integrin subunit beta 3): Glanzmann thrombasthenia (ORPHA:849, occasional); Fetal and neonatal alloimmune thrombocytopenia (ORPHA:853, occasional)
- IFNGR1 (interferon gamma receptor 1): Behçet disease (ORPHA:117, frequent)
- ARVCF (ARVCF delta catenin family member): 22q11.2 deletion syndrome (ORPHA:567, occasional)
- LBR (lamin B receptor): Reynolds Syndrome (OMIM:613471)
- HLA-B (major histocompatibility complex, class I, B): Stevens-Johnson syndrome (ORPHA:36426, occasional); Behçet disease (ORPHA:117, frequent)
- CCR1 (C-C motif chemokine receptor 1): Behçet disease (ORPHA:117, frequent)
- PRTN3 (proteinase 3): Granulomatosis with polyangiitis (ORPHA:900, occasional)
- UBAC2 (UBA domain containing 2): Behçet disease (ORPHA:117, frequent)
- MLH1 (mutL homolog 1): Lynch syndrome (ORPHA:144, very frequent)
- ASXL1 (ASXL transcriptional regulator 1): Aggressive systemic mastocytosis (ORPHA:98850, occasional)
- CD4 (CD4 molecule): Whipple disease (ORPHA:3452, occasional)
- SEC63 (SEC63 protein translocation regulator): Isolated polycystic liver disease (ORPHA:2924, occasional)
- FCGR2C (Fc gamma receptor IIc (gene/pseudogene)): Immune thrombocytopenia (ORPHA:3002, occasional)
- MSH2 (mutS homolog 2): Lynch syndrome (ORPHA:144, very frequent)
- HLA-DPA1 (major histocompatibility complex, class II, DP alpha 1): Granulomatosis with polyangiitis (ORPHA:900, occasional)
- TSC1 (TSC complex subunit 1): Lymphangioleiomyomatosis (ORPHA:538, occasional)
- POLE (DNA polymerase epsilon, catalytic subunit): Familial colorectal cancer Type X (ORPHA:440437, frequent)
- GP1BB (glycoprotein Ib platelet subunit beta): Bernard-Soulier syndrome (ORPHA:274, frequent); 22q11.2 deletion syndrome (ORPHA:567, occasional); Fetal and neonatal alloimmune thrombocytopenia (ORPHA:853, occasional); 1 more
- FGG (fibrinogen gamma chain): Familial dysfibrinogenemia (ORPHA:98881, very frequent); Familial hypofibrinogenemia (ORPHA:101041, very frequent)
- SLCO2A1 (solute carrier organic anion transporter family member 2A1): Pachydermoperiostosis (ORPHA:2796, occasional)
- SMAD4 (SMAD family member 4): Hereditary hemorrhagic telangiectasia (ORPHA:774, occasional)
- MVK (mevalonate kinase): Hyperimmunoglobulinemia D with periodic fever (ORPHA:343, very frequent)
- CD109 (CD109 molecule): Fetal and neonatal alloimmune thrombocytopenia (ORPHA:853, occasional)
- FGA (fibrinogen alpha chain): Familial dysfibrinogenemia (ORPHA:98881, very frequent); Familial hypofibrinogenemia (ORPHA:101041, very frequent)
- ERAP1 (endoplasmic reticulum aminopeptidase 1): Behçet disease (ORPHA:117, frequent)
- KLRC4 (killer cell lectin like receptor C4): Behçet disease (ORPHA:117, frequent)
- PMS1 (PMS1 homolog 1, mismatch repair system component): Lynch syndrome (ORPHA:144, very frequent)
- IKZF1 (IKAROS family zinc finger 1): Stevens-Johnson syndrome (ORPHA:36426, occasional)
- PDGFRA (platelet derived growth factor receptor alpha): Gastrointestinal stromal tumor (ORPHA:44890, frequent)
- ATM (ATM serine/threonine kinase): Familial colorectal cancer Type X (ORPHA:440437, frequent)
- TLR4 (toll like receptor 4): Behçet disease (ORPHA:117, frequent)
- CBL (Cbl proto-oncogene): Aggressive systemic mastocytosis (ORPHA:98850, occasional)
- FAS (Fas cell surface death receptor): Behçet disease (ORPHA:117, frequent)
- MEFV (MEFV innate immunity regulator, pyrin): Behçet disease (ORPHA:117, frequent)
- JMJD1C (jumonji domain containing 1C): 22q11.2 deletion syndrome (ORPHA:567, occasional)
- EPHB2 (EPH receptor B2): bleeding disorder, platelet-type, 22 (OMIM:618462, 1/2)
- F10 (coagulation factor X): Congenital factor X deficiency (ORPHA:328, occasional)
- XYLT1 (xylosyltransferase 1): autosomal recessive inherited pseudoxanthoma elasticum (OMIM:264800, 5/16)
- F11 (coagulation factor XI): Congenital factor XI deficiency (ORPHA:329, very rare)
- F8 (coagulation factor VIII): Moderate hemophilia A (ORPHA:169805, occasional); Severe hemophilia A (ORPHA:169802, occasional)
- ENPP1 (ectonucleotide pyrophosphatase/phosphodiesterase 1): Pseudoxanthoma elasticum (ORPHA:758, occasional)
- MUTYH (mutY DNA glycosylase): Familial colorectal cancer Type X (ORPHA:440437, frequent)
- IRF4 (interferon regulatory factor 4): Whipple disease (ORPHA:3452, occasional)
- RUNX1 (RUNX family transcription factor 1): Aggressive systemic mastocytosis (ORPHA:98850, occasional)
- VWF (von Willebrand factor): von Willebrand disease 1 (OMIM:193400)
- SEMA4A (semaphorin 4A): Familial colorectal cancer Type X (ORPHA:440437, frequent)
- APC (APC regulator of Wnt signaling pathway): Desmoid tumor (ORPHA:873, occasional)
- PKHD1 (PKHD1 ciliary IPT domain containing fibrocystin/polyductin): Autosomal recessive polycystic kidney disease (ORPHA:731, occasional)
- GDF2 (growth differentiation factor 2): Hereditary hemorrhagic telangiectasia (ORPHA:774, occasional)
- MPI (mannose phosphate isomerase): MPI-CDG (ORPHA:79319, frequent)
- IL12A-AS1 (IL12A antisense RNA 1): Behçet disease (ORPHA:117, frequent)
- HSD3B7 (hydroxy-delta-5-steroid dehydrogenase, 3 beta- and steroid delta-isomerase 7): Congenital bile acid synthesis defect type 1 (ORPHA:79301, frequent)
- TNXB (tenascin XB): Classical-like Ehlers-Danlos syndrome type 1 (ORPHA:230839, occasional)
- RHBDF2 (rhomboid 5 homolog 2): Palmoplantar keratoderma-esophageal carcinoma syndrome (ORPHA:2198, very frequent)
- DLL4 (delta like canonical Notch ligand 4): Adams-Oliver syndrome (ORPHA:974, occasional)
- RPS20 (ribosomal protein S20): Familial colorectal cancer Type X (ORPHA:440437, frequent)
- F2 (coagulation factor II, thrombin): congenital prothrombin deficiency (OMIM:613679)
- RBPJ (recombination signal binding protein for immunoglobulin kappa J region): Adams-Oliver syndrome (ORPHA:974, occasional)
- ALDOB (aldolase, fructose-bisphosphate B): hereditary fructose intolerance (OMIM:229600)
- GFI1B (growth factor independent 1B transcriptional repressor): platelet-type bleeding disorder 17 (OMIM:187900)
- STK11 (serine/threonine kinase 11): Peutz-Jeghers syndrome (ORPHA:2869, frequent)
- GP9 (glycoprotein IX platelet): Bernard-Soulier syndrome (ORPHA:274, frequent); Bernard-Soulier syndrome (OMIM:231200)
- LRRC8C (leucine rich repeat containing 8 VRAC subunit C): telangiectasia, impaired intellectual development, microcephaly, metaphyseal dysplasia, eye abnormalities, and short stature (OMIM:621056, 1/2)
- C4A (complement C4A (Chido/Rodgers blood group)): Behçet disease (ORPHA:117, frequent)
- HIRA (histone cell cycle regulator): 22q11.2 deletion syndrome (ORPHA:567, occasional)
- TET2 (tet methylcytosine dioxygenase 2): Aggressive systemic mastocytosis (ORPHA:98850, occasional)
- SERPINE1 (serpin family E member 1): Congenital plasminogen activator inhibitor type 1 deficiency (ORPHA:465, occasional)
- TBX1 (T-box transcription factor 1): 22q11.2 deletion syndrome (ORPHA:567, occasional)
- SLC25A13 (solute carrier family 25 member 13): Neonatal intrahepatic cholestasis due to citrin deficiency (ORPHA:247598, occasional)
- PIK3CA (phosphatidylinositol-4,5-bisphosphate 3-kinase catalytic subunit alpha): Lynch syndrome (ORPHA:144, very frequent); Capillary-lymphatic-venous malformation with segmental distribution (ORPHA:90308, frequent)
- SRSF2 (serine and arginine rich splicing factor 2): Aggressive systemic mastocytosis (ORPHA:98850, occasional)
- SDHD (succinate dehydrogenase complex subunit D): Carney-Stratakis syndrome (ORPHA:97286, frequent)
- ENG (endoglin): telangiectasia, hereditary hemorrhagic, type 1 (OMIM:187300, 1/13); Hereditary hemorrhagic telangiectasia (ORPHA:774, occasional)
- POT1 (protection of telomeres 1): cerebroretinal microangiopathy with calcifications and cysts 3 (OMIM:620368, 1/2)
- KRAS (KRas proto-oncogene, GTPase): Lynch syndrome (ORPHA:144, very frequent)
- LRP5 (LDL receptor related protein 5): Isolated polycystic liver disease (ORPHA:2924, occasional)
- NOTCH1 (notch receptor 1): Adams-Oliver syndrome (ORPHA:974, occasional)
- PMS2 (PMS1 homolog 2, mismatch repair system component): Lynch syndrome (ORPHA:144, very frequent)
- ITGA2 (integrin subunit alpha 2): Fetal and neonatal alloimmune thrombocytopenia (ORPHA:853, occasional)
- SDHB (succinate dehydrogenase complex iron sulfur subunit B): Carney triad (ORPHA:139411, very frequent); Carney-Stratakis syndrome (ORPHA:97286, frequent); Gastrointestinal stromal tumor (ORPHA:44890, frequent)
- RREB1 (ras responsive element binding protein 1): 22q11.2 deletion syndrome (ORPHA:567, occasional)
- XYLT2 (xylosyltransferase 2): autosomal recessive inherited pseudoxanthoma elasticum (OMIM:264800, 5/16)
- GGCX (gamma-glutamyl carboxylase): Hereditary combined deficiency of vitamin K-dependent clotting factors (ORPHA:98434, very rare); body skin hyperlaxity due to vitamin K-dependent coagulation factor deficiency (OMIM:610842, 1/1)
- FAH (fumarylacetoacetate hydrolase): tyrosinemia type I (OMIM:276700)
- EOGT (EGF domain specific O-linked N-acetylglucosamine transferase): Adams-Oliver syndrome (ORPHA:974, occasional)
- HPGD (15-hydroxyprostaglandin dehydrogenase): Pachydermoperiostosis (ORPHA:2796, occasional)
- STAT4 (signal transducer and activator of transcription 4): Behçet disease (ORPHA:117, frequent)
- VKORC1 (vitamin K epoxide reductase complex subunit 1): Hereditary combined deficiency of vitamin K-dependent clotting factors (ORPHA:98434, very rare)
- PRKCSH (PRKCSH beta subunit of glucosidase II): Isolated polycystic liver disease (ORPHA:2924, occasional)
- F5 (coagulation factor V): Congenital factor V deficiency (ORPHA:326, occasional); Budd-Chiari syndrome (ORPHA:131, occasional)
- POLD1 (DNA polymerase delta 1, catalytic subunit): Familial colorectal cancer Type X (ORPHA:440437, frequent)
- JAK2 (Janus kinase 2): Polycythemia vera (ORPHA:729, occasional); Budd-Chiari syndrome (ORPHA:131, occasional); polycythemia vera (OMIM:263300)
- CTLA4 (cytotoxic T-lymphocyte associated protein 4): Granulomatosis with polyangiitis (ORPHA:900, occasional)
- F9 (coagulation factor IX): hemophilia B (OMIM:306900)
- MCFD2 (multiple coagulation factor deficiency 2, ER cargo receptor complex subunit): Combined deficiency of factor V and factor VIII (ORPHA:35909, occasional)
- IL23R (interleukin 23 receptor): Behçet disease (ORPHA:117, frequent)
- MYD88 (MYD88 innate immune signal transduction adaptor): Waldenström macroglobulinemia (ORPHA:33226, occasional)
- NPAT (nuclear protein, coactivator of histone transcription): Familial colorectal cancer Type X (ORPHA:440437, frequent)
- UFD1 (ubiquitin recognition factor in ER associated degradation 1): 22q11.2 deletion syndrome (ORPHA:567, occasional)
- MYC (MYC proto-oncogene, bHLH transcription factor): Burkitt lymphoma (ORPHA:543, occasional)
- ALK (ALK receptor tyrosine kinase): Ganglioneuroma (ORPHA:251992, very rare)
- TGFBR2 (transforming growth factor beta receptor 2): Lynch syndrome (ORPHA:144, very frequent)
- IL10 (interleukin 10): Behçet disease (ORPHA:117, frequent)
- DOCK6 (dedicator of cytokinesis 6): Adams-Oliver syndrome (ORPHA:974, occasional)
- CTNNB1 (catenin beta 1): Desmoid tumor (ORPHA:873, occasional)
- KIT (KIT proto-oncogene, receptor tyrosine kinase): Gastrointestinal stromal tumor (ORPHA:44890, frequent)
- WFS1 (wolframin ER transmembrane glycoprotein): Wolfram syndrome (ORPHA:3463, occasional)
- ALG8 (ALG8 alpha-1,3-glucosyltransferase): Isolated polycystic liver disease (ORPHA:2924, occasional)
- ITGA2B (integrin subunit alpha 2b): Glanzmann thrombasthenia (ORPHA:849, occasional); Glanzmann thrombasthenia 1 (OMIM:273800); Fetal and neonatal alloimmune thrombocytopenia (ORPHA:853, occasional)
- APOLD1 (apolipoprotein L domain containing 1): bleeding disorder, vascular-type (OMIM:620715, 2/4)
- F7 (coagulation factor VII): Congenital factor VII deficiency (ORPHA:327, very frequent)
- PTPN22 (protein tyrosine phosphatase non-receptor type 22): Granulomatosis with polyangiitis (ORPHA:900, occasional)
- CBS (cystathionine beta-synthase): Homocystinuria due to cystathionine beta-synthase deficiency (ORPHA:394, occasional)
- COMT (catechol-O-methyltransferase): 22q11.2 deletion syndrome (ORPHA:567, occasional)
- TSC2 (TSC complex subunit 2): Lymphangioleiomyomatosis (ORPHA:538, occasional)
- PUF60 (poly(U) binding splicing factor 60): 8q24.3 microdeletion syndrome (ORPHA:508488, occasional)
- ACVRL1 (activin A receptor like type 1): Hereditary hemorrhagic telangiectasia (ORPHA:774, occasional)
- SDHA (succinate dehydrogenase complex flavoprotein subunit A): Carney triad (ORPHA:139411, very frequent); Carney-Stratakis syndrome (ORPHA:97286, frequent); Gastrointestinal stromal tumor (ORPHA:44890, frequent)
- STN1 (STN1 subunit of CST complex): cerebroretinal microangiopathy with calcifications and cysts 2 (OMIM:617341, 2/2)
- ABCC6 (ATP binding cassette subfamily C member 6): pseudoxanthoma elasticum (OMIM:177850); autosomal recessive inherited pseudoxanthoma elasticum (OMIM:264800, 5/16); Pseudoxanthoma elasticum (ORPHA:758, occasional)
- ATP7A (ATPase copper transporting alpha): Menkes disease (ORPHA:565, occasional)
- CISD2 (CDGSH iron sulfur domain 2): Wolfram syndrome (ORPHA:3463, occasional)
- DZIP1L (DAZ interacting zinc finger protein 1 like): Autosomal recessive polycystic kidney disease (ORPHA:731, occasional)
- SDHC (succinate dehydrogenase complex subunit C): Carney triad (ORPHA:139411, very frequent); Carney-Stratakis syndrome (ORPHA:97286, frequent); Gastrointestinal stromal tumor (ORPHA:44890, frequent)
- EPCAM (epithelial cell adhesion molecule): Lynch syndrome (ORPHA:144, very frequent)
- IL12A (interleukin 12A): Behçet disease (ORPHA:117, frequent)
- PLOD1 (procollagen-lysine,2-oxoglutarate 5-dioxygenase 1): Ehlers-Danlos syndrome, kyphoscoliotic type 1 (OMIM:225400)
- PTEN (phosphatase and tensin homolog): Juvenile polyposis of infancy (ORPHA:79076, very frequent)
- BMPR1A (bone morphogenetic protein receptor type 1A): Familial colorectal cancer Type X (ORPHA:440437, frequent); Juvenile polyposis of infancy (ORPHA:79076, very frequent)
- FGB (fibrinogen beta chain): Familial dysfibrinogenemia (ORPHA:98881, very frequent); Familial hypofibrinogenemia (ORPHA:101041, very frequent)
- ARHGAP31 (Rho GTPase activating protein 31): Adams-Oliver syndrome (ORPHA:974, occasional)
- CALR (calreticulin): Budd-Chiari syndrome (ORPHA:131, occasional)
- SEC24C (SEC24 homolog C, COPII component): 22q11.2 deletion syndrome (ORPHA:567, occasional)
- GP1BA (glycoprotein Ib platelet subunit alpha): Bernard-Soulier syndrome (ORPHA:274, frequent); Fetal and neonatal alloimmune thrombocytopenia (ORPHA:853, occasional); Bernard-Soulier syndrome (OMIM:231200)
- TREX1 (three prime repair exonuclease 1): retinal vasculopathy with cerebral leukoencephalopathy and systemic manifestations (OMIM:192315, 9/77); Retinal vasculopathy with cerebral leukoencephalopathy and systemic manifestations (ORPHA:247691, occasional)
- CHEK2 (checkpoint kinase 2): Familial colorectal cancer Type X (ORPHA:440437, frequent)
- LMAN1 (lectin, mannose binding 1): Combined deficiency of factor V and factor VIII (ORPHA:35909, occasional)
- MSH6 (mutS homolog 6): Lynch syndrome (ORPHA:144, very frequent)
- TINF2 (TERF1 interacting nuclear factor 2): dyskeratosis congenita, autosomal dominant 3 (OMIM:613990, 1/2)
- HLA-DPB1 (major histocompatibility complex, class II, DP beta 1): Granulomatosis with polyangiitis (ORPHA:900, occasional)
- BRCA2 (BRCA2 DNA repair associated): Familial colorectal cancer Type X (ORPHA:440437, frequent)
- CASP10 (caspase 10): autoimmune lymphoproliferative syndrome type 2A (OMIM:603909)
- AGGF1 (angiogenic factor with G-patch and FHA domains 1): Capillary-lymphatic-venous malformation with segmental distribution (ORPHA:90308, frequent)
- TNFRSF1A (TNF receptor superfamily member 1A): TNF receptor 1-associated periodic fever syndrome (OMIM:142680, 3/158)

Further genes annotated to more specific terms (26):
- MED12 (mediator complex subunit 12)
- OAS2 (2'-5'-oligoadenylate synthetase 2)
- CDKN1B (cyclin dependent kinase inhibitor 1B)
- TAOK1 (TAO kinase 1)
- ARPC1B (actin related protein 2/3 complex subunit 1B)
- CDKN2B (cyclin dependent kinase inhibitor 2B)
- IL10RA (interleukin 10 receptor subunit alpha)
- IFIH1 (interferon induced with helicase C domain 1)
- WAS (WASP actin nucleation promoting factor)
- CTC1 (CST telomere replication complex component 1)
- HPS1 (HPS1 biogenesis of lysosomal organelles complex 3 subunit 1)
- RBCK1 (RANBP2-type and C3HC4-type zinc finger containing 1)
- AMACR (alpha-methylacyl-CoA racemase)
- MEN1 (menin 1)
- TEK (TEK receptor tyrosine kinase)
- GREM1 (gremlin 1, DAN family BMP antagonist)
- SREBF1 (sterol regulatory element binding transcription factor 1)
- ATRX (ATRX chromatin remodeler)
- SPOUT1 (SPOUT domain containing methyltransferase 1)
- TTC7A (tetratricopeptide repeat domain 7A)
- KIF23 (kinesin family member 23)
- CYP7B1 (cytochrome P450 family 7 subfamily B member 1)
- PLVAP (plasmalemma vesicle associated protein)
- RACGAP1 (Rac GTPase activating protein 1)
- SHARPIN (SHANK associated RH domain interactor)
- ARPC5 (actin related protein 2/3 complex subunit 5)
